cell tip
Escherichia coli K-12, Gene Ontology annotations

The region at the end of the longest axis of a cylindrical or elongated cell.

Identifier: GO:0051286
Synonyms: cell end
Parent terms: is a cell pole
Aspect: cellular component
Evidence codes: IDA direct assay

Genes annotated directly (3):
- tmaR (PTS system regulator TmaR): located in, IDA PMID:33376208
- tar (methyl-accepting chemotaxis protein Tar): part of, IDA PMID:19547746
- cheW (chemotaxis protein CheW): part of, IDA PMID:19547746
